# phospholipid homeostasis

Organism: Xenopus tropicalis
Source: Gene Ontology annotations
Aspect: biological process
Evidence codes: IBA biological aspect of ancestor

Any process involved in the maintenance of an internal steady state of phospholipid within an organism or cell.

Genes annotated directly (3):
- cetp (cholesteryl ester transfer protein): involved in, IBA
- tlcd2 (TLC domain containing 2): involved in, IBA
- angptl3 (angiopoietin like 3): involved in, IBA

Identifier: GO:0055091
Parent terms: is a lipid homeostasis
